Organism: Homo sapiens
Source: Enrichr library BioPlex 2017
Set type: proteins that physically interact with the named protein or belong to its complex
Resource: http://bioplex.hms.harvard.edu/

Genes (26):
- ARIH1 (ariadne RBR E3 ubiquitin protein ligase 1)
- ARK2N (arkadia (RNF111) N-terminal like PKA signaling regulator 2N)
- ATF2 (activating transcription factor 2)
- ATF3 (activating transcription factor 3)
- ATF7 (activating transcription factor 7)
- BATF3 (basic leucine zipper ATF-like transcription factor 3)
- BRCA1 (BRCA1 DNA repair associated)
- COP1 (COP1 E3 ubiquitin ligase)
- COPS7B (COP9 signalosome subunit 7B)
- CREB5 (cAMP responsive element binding protein 5)
- DET1 (DET1 partner of COP1 E3 ubiquitin ligase)
- FOS (Fos proto-oncogene, AP-1 transcription factor subunit)
- FOSB (FosB proto-oncogene, AP-1 transcription factor subunit)
- FOSL2 (FOS like 2, AP-1 transcription factor subunit)
- GOPC (golgi associated PDZ and coiled-coil motif containing)
- JUN (Jun proto-oncogene, AP-1 transcription factor subunit)
- JUND (JunD proto-oncogene, AP-1 transcription factor subunit)
- NBR1 (NBR1 autophagy cargo receptor)
- NDE1 (nudE neurodevelopment protein 1)
- NUCB2 (nucleobindin 2)
- PPP1R12A (protein phosphatase 1 regulatory subunit 12A)
- RAD18 (RAD18 E3 ubiquitin protein ligase)
- STK40 (serine/threonine kinase 40)
- TEDC1 (tubulin epsilon and delta complex 1)
- TRIB1 (tribbles pseudokinase 1)
- USP4 (ubiquitin specific peptidase 4)

Gene set: JUNB
